# chaperone-mediated protein complex assembly

Organism: Mus musculus
Source: Gene Ontology annotations
Aspect: biological process
Evidence codes: IBA biological aspect of ancestor; IEA electronic annotation; IMP mutant phenotype; ISO sequence orthology; ISS sequence or structural similarity

The aggregation, arrangement and bonding together of a set of components to form a protein complex, mediated by chaperone molecules that do not form part of the finished complex.

Genes annotated directly (18):
- Psmg3 (proteasome (prosome, macropain) assembly chaperone 3): involved in, IEA; ISO
- Hsp90aa1 (heat shock protein 90, alpha (cytosolic), class A member 1): involved in, IEA
- Bbs12 (Bardet-Biedl syndrome 12): acts upstream of or within, ISO | involved in, IEA; IBA
- Tmem35a (transmembrane protein 35A): involved in, IMP PMID:28445721; IMP PMID:32783947; IBA; ISO; 1 more
- Dnlz (DNL-type zinc finger): involved in, IBA; IEA; ISO
- Ptges3 (prostaglandin E synthase 3): involved in, IBA; IEA; ISO
- Bbs10 (Bardet-Biedl syndrome 10): acts upstream of or within, ISO | involved in, IEA; IBA
- Lonp1 (lon peptidase 1, mitochondrial): involved in, IEA
- Rhbdf1 (rhomboid 5 homolog 1): involved in, ISS; IEA; ISO
- Hsp90ab1 (heat shock protein 90 alpha (cytosolic), class B member 1): involved in, IEA
- Cct2 (chaperonin containing TCP1 subunit 2): acts upstream of or within, ISO
- Psmg1 (proteasome (prosome, macropain) assembly chaperone 1): involved in, ISS (has output proteasome core complex); IBA; IEA; ISO
- Ptges3l (prostaglandin E synthase 3 like): involved in, IBA
- Clu (clusterin): involved in, ISS; IEA; ISO
- Mkks (McKusick-Kaufman syndrome): acts upstream of or within, IMP PMID:20080638 | involved in, IBA
- Pet100 (PET100 homolog): involved in, IBA
- Pfdn6 (prefoldin subunit 6): involved in, IEA; ISO
- Psmg2 (proteasome (prosome, macropain) assembly chaperone 2): involved in, ISS (has output proteasome core complex); IEA; ISO

Genes annotated directly: involved in, ISO (4):
- Hspa4 (heat shock protein family A (Hsp70) member 4)
- Hopx (HOP homeobox)
- Hspa1a (heat shock protein family A (Hsp70) member 1A)
- Ndufaf1 (NADH:ubiquinone oxidoreductase complex assembly factor 1)

Identifier: GO:0051131
Synonyms: cellular chaperone-mediated protein complex assembly; protein complex assembly, multichaperone pathway
Parent terms: is a protein-containing complex assembly
